Organism: Rattus norvegicus
Source: miEAA, GO Annotations indirect mature

microRNAs (7):
rno-miR-195-5p, rno-miR-24-3p, rno-miR-298-5p, rno-miR-29a-3p, rno-miR-29b-3p, rno-miR-29c-3p, rno-miR-497-5p

microRNA set: modulation of excitatory postsynaptic potential (GO:0098815)
